Organism: Drosophila melanogaster
Source: GTRD 18.06
Method: at least one ChIP-seq meta-cluster of the factor in the promoter, -1000 to +100 bp from the transcription start site

Bound genes (1836):
CBP GNBP1 CG32022 eco SLIRP2 CG42361 CG3857 spi Adgf-A2 ND-42 melt htk CG5355 Mal-A5 Cds lncRNA:CR44365 Kdm4B CG8298 FBgn0052226 PAPLA1 Snx21 RpL17 regucalcin CG6928 CG7182
Hsc70-5 Poxn Polr2J Vps33B Cap-H2 CG3815 Trmt61 Unr CG44838 CG9948 CG2921 pasi1 spri snoRNA:Psi28S-3327a jigr1 PGAP2 Mnat9 Nepl19 amrt Syx17 CG7099 CG8419 NLaz magu brwl
CG43192 Ten-a RpS21 lncRNA:CR44635 lola lncRNA:CR44331 Fatp2 tum ttm50 ZnT63C CG42671 tRNA:His-GTG-1-3 GstT4 X11Lbeta mRpL41 tRNA:Glu-CTC-3-1 Ptpa Kpc1 CG4496 asRNA:CR43243 CG9641 Gmd gus loj Bdp1
RasGAP1 CG12316 Pde8 dpr20 CG43163 CG4658 Cchl CG2926 asRNA:CR44998 hfw Rbf2 Wdr24 RpL23A sp3 Pgant1 IntS4 Sesn lncRNA:CR46102 app Acbp1 CG8306 CG7747 SrpRbeta tRNA:Gly-GCC-1-6 Drat
GstE13 CG8490 CG42394 Rab39 MED7 AP-1mu OtopLa CG5815 frj Idh3g CG42564 Hpf1 CG17271 mei-9 RpLP0 Son Mtpalpha tRNA:Leu-TAA-2-1 Cyp6t1 Setx Smn snoRNA:Psi18S-1377a Src64B ebd2 Stt3A
CG11170 Tob lncRNA:CR44619 RpS23 CG4593 C1GalTA CG31431 CG7841 mts Kif3C Syp CG7220 rdog rt usp Ns2 CG8079 cry prage jbug SA1 RpS5a CG1632 CG6833 KLHL18
by Mtch CG1523 CG32512 FBgn0264816 qsm CG17294 tRNA:Tyr-GTA-1-8 E(spl)m7-HLH lncRNA:CR44895 CG14711 CG1943 pdgy CG3165 dia Rpp14a c(3)G CG11710 CG31789 Hibch zf30C Hmgs mask ERp60 Rab3GAP1
lncRNA:CR44985 lncRNA:CR44589 mei-41 stg CG8202 sol CG42382 CG34140 MYPT-75D CG10694 asRNA:CR46145 ds asRNA:CR45908 lig Tm1 cmet CG5611 Miro chas vers clu Mtap CHMP2B lncRNA:CR43144 Herp
eIF3c Mtl asRNA:CR45682 CG8323 Smg5 Tcs5 CG31174 CG9471 CG42512 Ufsp1 snoRNA:Or-CD11b sti CG9890 cu RpS4 pre-mod(mdg4)-AE tRNA:His-GTG-1-2 Seipin lncRNA:CR43717 Sec6 Hipk CG42379 chif Dp1 spas
CG43901 Try29F CG7601 Inx2 CG3071 CG30156 Kap-alpha3 CG13390 Ndfip FBgn0259704 slx1 Trmt6 CG10383 lncRNA:CR42794 Pdhb eEF5 CG11275 Hs3st-A CG4645 lilli CG8100 ITP Rbp1 lncRNA:CR43988 puml
tyn modSP Treh Gorab IntS9 ClC-a Fem-1 CG3348 Nepl20 CG5098 nanos Nadk2 CG10660 beta4GalNAcTB Cyp310a1 CG4042 Usp5 vig2 Hr96 CG12301 Cyp6u1 CG11263 D19B CG1785 asRNA:CR44429
CG7744 Hrd3 ERR CG12986 msi mRpL23 mRpS23 Coa8 CR42875 Setd3 lncRNA:CR43704 mrn CG9004 CG7115 CG17834 Atg7 POLDIP2 larp Ide Lip4 CG9706 lncRNA:CR44498 CG18278 ninaG FBgn0086030
Sox14 CG31807 Dic1 CG3788 CG17982 CG32982 CG42694 pyd Rab5 Nrx-1 Atg2 l(2)34Fd Gmppb Nacalpha r2d2 ArgRS-m CG5131 Sirt1 barc Tsp3A Icmt Pex10 RpS3A wrd lncRNA:CR44339
CG8067 unc-5 asRNA:CR42254 p53 ThrRS PIG-C lute CG10274 Eip74EF pnut Svil Gas41 Ssl1 dnc pelo Art3 CG6511 ft CG5805 CG13126 MEP-1 par-6 CG17075 CG10343 FBgn0266441
CG9921 Hsp83 Naxd lncRNA:CR45693 Ate1 CG6550 CG8526 CG7668 Bhmt Pld3 cold CG34309 FucTB RpL24 lncRNA:CR43626 CG12929 tzn Klp31E Liprin-gamma CG9801 Pop2 CG42360 CG14207 Cad96Cb CG10068
Golgin97 CG8320 RpS25 Dad1 Als2 Cmpk DIP1 CG3437 fliI yip2 CG1792 CAH3 Lamtor3 gammaTub23C Hecw CG15747 CG32066 tefu CG1309 CG30197 cnn CG30122 CG5885 CG32276 CG16721
CG9467 PolD2 Dhps CG43273 CG5846 mRpS10 Sobp alt HP4 Alg3 Jwa Kank P58IPK mRpL37 Obp83g MRP CG5500 Nuak dlp CG7218 twz DNaseII Hem CG43658 Brf
Snapin asRNA:CR45928 CG33695 lncRNA:CR44091 snoRNA:Psi28S-1232 CG33229 CG7728 EndoG Charon tRNA:Gln-TTG-2-1 shn capu lncRNA:CR44281 Ada3 tty tsu FBgn0026370 mdy Polr2H CG2211 CG5953 SAK CG7330 lncRNA:CR44546 Mvb12
p24-1 CG15628 pre-mod(mdg4)-E CG43783 eg CG9522 sm snoRNA:Psi28S-2626 Lamtor5 lncRNA:yar tral ZnT77C lncRNA:CR44096 PpD3 IleRS Hph RpL30 Tbcd stet CG42747 skd PAN3 CG15390 CG5910 Slu7
CG3638 CG8003 AP-1sigma CG14434 CG4686 Irbp18 HP6 cue ImpE3 Cip4 Gcn5 CG31886 pre-mod(mdg4)-AD RpL10 Zif lncRNA:CR43399 pre-mod(mdg4)-W Gyc76C FBgn0028336 l(3)neo38 CG15771 scaRNA:MeU1b-A234 ear CG6231 Hs2st
Brms1 aos CG2017 TppII Tpst lncRNA:CR30055 SerRS Mur2B Neos mRpL20 CG11309 Dus2 asRNA:CR45008 CG13097 RpL14 RpS10b Rtnl1 Ubr3 pre-mod(mdg4)-C CG11695 CG4598 CG10747 bbx Afg3l2 sotv
Tango2 CG18128 bcd levy CG11975 Cox17 CG5541 ACOX1 CG3860 Duox lncRNA:CR44684 CG3009 PIG-M NUCB1 FBgn0265191 Pex6 Rs1 Piezo Taf2 Ir94h CG12643 lncRNA:CR43475 Smyd3 CG18480 Rb97D
Reg-5 Taf5 CROT CG4572 lncRNA:CR45552 ttv Lkb1 Hsp27 CG15172 tst CG34038 CG15211 CG7130 Tnpo CR42490 PGRP-LB Fer1HCH CG11041 CG34316 tRNA:Asp-GTC-1-4 pita CG17726 CG34447 CG9662 CG3342
Vps36 Btk velo VhaM9.7-b phr6-4 NHP2 Chd1 Adck1 Rbsn-5 CG6770 alpha-Man-Ib scny CG1774 Atg17 FASN1 DCP2 RabGGTa CG10903 CG13058 CCT3 CG9747 Tsp29Fb COX8 CG15237 sau
RpL22 PIG-Q Gapdh2 fng CG14818 Tsp5D Pdss2 Hmg-2 Anp sdk scat Vinc tmod CG12093 Hdc CG14762 Sf3b6 mthl1 CG10211 CG10147 Cnx99A CG8420 puc CG13887 Tsp42Er
Atpalpha CG5515 GCC185 hdm Nup37 Rrp40 Cen Mon1 Polr2B ASPP CG34417 asRNA:CR11538 Pex16 Asator RapGAP1 mRpS26 SMC2 CG7564 JMJD6 CG43293 St2 Ufc1 CG9981 sloth2 Cap-D2
Grx5 Incenp frc RPA1 mgl MED30 SsRbeta Coq7 CG7071 e(y)2 so Rtca lncRNA:CR43434 tacc Cht11 Epg5 Usp10 bgcn CG15892 CG42268 Wdr37 ph-d Mad RhoBTB Doa
CG2004 Taf8 lncRNA:CR44092 CG44040 tth Ucp4A CG1827 Fbxl4 CG15120 Vha68-2 lncRNA:CR45277 Spn100A ckn Karl Ripalpha CG9886 Acsf2 CG17328 lolal FBgn0265180 CG10802 GILT2 Sas-4 RpS15Aa CG17104
CG2608 CG15784 CtsB Rrp1 mus301 CG42837 Mob2 Prx4 l(2)k09848 eIF2Bdelta CG32243 asRNA:CR46082 CG13501 CG12099 CG34056 Ldh CG42245 Myo95E Acyp2 meigo CG1271 Liprin-beta gukh pre-mod(mdg4)-AB CG10324
Hakai aru CG18549 lncRNA:CR44605 CG31368 tank Elp6 Dnz1 Tet ArfGAP3 Dpp10 U4-U6-60K Pino Gpat4 Gint3 CG17896 CG3253 CG8004 anox RhoGAP19D CG10165 ValRS Inx7 snoRNA:Psi28S-2949 CG7065
CG3587 lncRNA:CR43940 Br140 CG15905 CG8531 glob1 RpL32 CG31230 Sk1 CG7328 NC2alpha lncRNA:CR44379 mRpL24 ND-ASHI ph-p PIG-L dsd Pten CG10467 CG4497 Xe7 grp RpL37-1 tamo tin
Hers blow CG13933 CG12948 Pfdn6 CG15387 NTPase Ndf Pal1 CheA56a tfc Hmt4-20 Bcat snoRNA:291 for CG43736 cindr PNPase WASp CG13896 ND-75 Lpin raptor MED31 CG6664
E(z) Top2 CG33170 Mef2 cuff Agxt Nup35 aph-1 CG5439 Aps lncRNA:CR44421 CG3032 CG1640 RpS27 RpL34a Ama SLC5A11 Fhos PolZ2 sqd DUBAI Ank2 TRAM eEF1alpha1 CG15025
Vha16-5 sha Srp68 Oatp30B lncRNA:CR45593 CG4707 APP-BP1 IntS11 Best2 orb2 Cpr72Eb lncRNA:CR44503 CG13850 Faf2 Ccs CG13605 lncRNA:CR32660 pyx lncRNA:CR43883 CG17570 tRNA:Val-TAC-1-1 smg CG10026 mtd Top1
CG1647 lncRNA:CR45808 bcn92 mbc tnc Bulli heix Pde6 CG12942 CG8372 CG13807 Hat1 RpL38 CG31145 Gmppa DnaJ-H CG13876 tutl CG30414 Pgm2a Nhe3 CG4101 lncRNA:CR31044 snoRNA:Me28S-A774b Sry-delta
hpo lectin-21Ca Sk2 lncRNA:CR45906 mTor snRNA:U1:21D DEF8 snoRNA:Me18S-C1831 Adk2 CG10584 Rnp4F dod Ercc1 CG3792 CG7246 Z600 CG13931 asRNA:CR45264 CG8353 pico PIG-G FBgn0033356 Msr-110 ScpX CG10804
CG14502 Bug22 goe Rad51D CG4313 CG10413 CG12253 Traf4 MED17 dnd CG32573 CG15141 Rme-8 CG7394 Boot wdn dup chb Nek2 CG4743 CG4199 RpS20 CG45544 mlt BtbVII
CG32161 CG7950 snoRNA:U49:66Da gce CG7737 Gdap2 HP1b betaggt-I CG7453 CG10077 mal Zfrp8 SoYb CG46339 Gprk2 CG1227 sw NFAT Daao1 CG5555 Amun eIF1 gdl-ORF39 Clp CG14100
TH1 Gbs-70E Grip71 CG4927 CG12075 CG45064 Ciao1 CG13082 RpL7 Dg CG13016 pre-mod(mdg4)-V Dph1 CG15097 CG17597 Sox102F Cht7 CG7943 CG13631 sgg Nmda1 CG14757 eIF6 Acat1 SCOT
pod1 Pka-R1 CG42524 sff AsnS PPO3 CG8142 POSH Prx6a Ttc1 CG18661 CG32100 cin snoRNA:Psi28S-2444 CG34221 snoRNA:Me28S-G3255a snoRNA:Or-CD11c CG3655 CG6178 brk CG42260 RpL35A PlexA Arp5 Syx4
Edem2 mfrn Rack1 Mybbp1A Abi CG7556 Acn lncRNA:CR34335 CG6656 Mppe CG12321 snoRNA:Or-CD11a FBgn0031842 CG30010 CG5001 Myd88 CG14965 Ino80 CG2772 RpL36 CG1965 mir-2491 pre-mod(mdg4)-X PIG-F CG5188
TTLL5 CG7627 E(var)3-9 GstZ2 dmGlut CG7362 Argk1 mars RpS19a P5CDh1 SkpA CG1971 RecQ5 sloth1 mRpL34 BEAF-32 CRAT CG10628 SIDL CG1208 dl CG15019 CG11964 RabGGTb lncRNA:CR45754
CG7369 CG4408 Ac13E RpS7 Oatp74D Pbp95 Tmx3 CG33116 Polr3E CG13689 lncRNA:CR44966 elav CG13921 Sin3A snoRNA:Me28S-A2113 temp CstF64 asRNA:CR45827 AMPdeam Ip6k lncRNA:CR45036 CG42542 CIA30 CG10338 Helz
eIF2Bbeta Spase22-23 Coop Mpc1 CG34398 CG31224 CG2003 svr CR15345 lncRNA:CR43700 Pdrg1 jar asRNA:CR46264 MED15 CG10602 RpS14b CG9815 Rrp6 Tim17b1 CG10958 CG31638 kud CG32448 rumi Sqor
spidey snoRNA:Me28S-A774a CG3609 CG4558 CG14805 CG3919 BubR1 SCCRO4 CG11655 fz3 CG42381 pes mrj Ptp99A CG31678 Decay lncRNA:CR44867 Hsp22 CG33465 DhpD FBgn0036999 HmgZ yki BCAS2 Got2
Atg4b CAP egl dpr14 CG4887 Ykt6 ND-SGDH Kah tRNA:Trp-CCA-2-2 CG32687 can CG15891 CG42808 lncRNA:CR44723 RpS28b Phf5a MICAL-like Rok lncRNA:CR44712 sls brm Fsn whd eEF1gamma mRpS6
nord CG34289 CG8360 Bacc IKKepsilon Fbw5 CG17778 CG4049 CG31875 Or9a bves HemK2 l(1)G0320 Uba2 gish eIF2A CG31778 EMC6 M1BP lncRNA:CR44713 CG32017 garz Vha68-1 CG12118 Root
GlcT Hsp67Bc SCCRO3 CG11247 CngA RhoGAP93B CG31635 osp Pih1D1 CG11857 CG1620 HPS1 Ppcs fsd cic PIG-A RluA-1 Gbs-76A CG12343 CG32808 CG31176 asRNA:CR46005 Tango10 Mcm2 Phyhd1
armi eIF5B cnc toc asRNA:CR43257 Tak1 CG31808 CG3740 amon Aef1 CG43102 pigs CARPB CG17816 RpL4 lncRNA:CR43963 CG18622 CG15717 E(spl)mdelta-HLH Ids fw RpL39 FBgn0086031 SLIRP1 CG14314
CG13101 PHDP Rev1 Glo1 CG33792 CG11723 GluProRS lncRNA:CR44547 cpo Trp1 Rpn5 oxt Regnase-1 CG7029 NK7.1 Aptx HERC2 Mhcl Pgk lncRNA:CR44764 Rdh1 scaRNA:MeU5-C46 lncRNA:CR32636 Patsas Atg8a
cm px Noc2 Tina-1 CG42233 pix Samuel Coq3 Tusp IntS6 Hr3 Fkbp14 Cpsf100 Gs2 btd lncRNA:CR43650 CG1105 trol tRNA:Leu-CAA-2-2 CG2617 Lmpt sea CG8046 Cyp6a2 pre-mod(mdg4)-Y
CG10433 mamo Kmn2 rdx RanGAP CG1602 CG11248 cag row lncRNA:CR43256 Fmo-1 CG34112 asRNA:CR44960 Neb-cGP CG8034 CG1275 dpa prtp Rap2l CG13919 RpL26 Cpr62Ba Tmem18 RhoGDI Idua
CG3603 moody gw Reph ex Npc2b conv l(3)04053 Su(P) apt CG32452 CG15082 CG34206 Reps hid P5cr nxf4 CG5757 CG32767 AANATL7 Zasp52 myd CG9775 CG12241 CG4709
CG18476 CG11378 CG4297 Uba3 Kaz CG42380 CG12325 yin Ptpmeg2 wdb betaTub56D FBgn0259705 CG1635 Pex14 CG46311 GatA H2.0 SNRPG CG33331 UbcE2M CG7083 CG12299 Rsbp15 Nop56 CG34195
CG2246 CG2712 Usp12-46 Cnep1r2 slv CG6204 Alh ms(3)K81 twf CG16974 CG14229 U2af50 SMC6 Ugalt CalpB lin-52 muskelin nej AspRS Ac78C Keap1 asRNA:CR45281 CG11151 TfIIA-L CG4022
Mcad CenG1A CG31922 Drp1 Sfmbt CG10527 cana Sclp deltaCOP CG17002 Gk1 uno CG1354 fws dlg1 CG17754 CG31869 Ctf4 l(3)72Dn CG6962 CG12268 CG7785 Dpit47 Tpi swa
FBgn0032361 ed CG11899 Muted lncRNA:CR44936 CG13185 InR CG13018 lncRNA:CR45660 gfzf TP53INP CG13339 Tapdelta lncRNA:CR42862 GCS2beta lark RpS26 CG42306 Dysb l(3)psg2 Dus3 snoRNA:Psi28S-2562 Cdk4 sick CG7208
Fntb Sdb CG1812 snoRNA:Psi18S-1295 Chchd2 asRNA:CR44065 CG7720 jing lncRNA:CR45650 RpL27 Utx CG13901 Bgb Pex13 mRpS2 spn-A snRNP-U1-C CG34126 CG1142 Hmbs Dsp1 Sys1 CkIalpha asRNA:CR44031 asRNA:CR45868
FBgn0053199 piwi TfIIB Cdc7 Tmem63 CG2930 fs(1)h Atg18a or X11L CG5254 Ipk2 Pgm1 CG33169 Lon snoRNA:Me28S-A982a CG15822 mir-308 Trpm GNBP3 Plap vimar E(spl)m2-BFM LeuRS-m Ent2
Atg9 RpL31 CG7379 Pdp lqfR Bub3 snoRNA:Or-aca5 CG32176 Tom7 CG8188 sut1 Eno lncRNA:CR44636 CG2258 ben CG13698 p38a lncRNA:CR45668 mrt CG5746 CG5292 lgs Mkp TBC1d7 Chro
CG3552 MBD-like CG14860 Kal1 CG14352 CG34231 CG34384 Act5C elm mtgo CG44569 CG2698 Glyp CG14817 pre-mod(mdg4)-U GAPcenA asRNA:CR45999 lncRNA:CR33218 CG6785 CG3842 CCT8 Phs CG3698 CG10098 CG12096
CG7632 Psa Dtwd2 lncRNA:CR46006 snRNA:U6:96Ac lncRNA:CR43837 CG6927 lncRNA:CR44149 Hex-A CG4586 MFS18 Nplp1 capt Eogt lncRNA:CR46061 RpL18 CG2200 Tsp42Eq Rlip Lipt1 Mo25 blw Tango14 RpS15 CR43727
Rbp6 didum Jhbp2 fok Pex11ab Gart CG7484 retm Pex11c CG10738 140up GIIIspla2 CG42613 lncRNA:CR45234 Nbr CG12194 Nadk1a Rab18 klar CG2816 Sema1a shep CG32115 asRNA:CR44892 Dp
Osi24 RpL27A Ets96B CG32590 org-1 GNBP2 CG3902 CG12016 Flo2 mir-4981 CG6276 Rtel1 Su(z)12 nebu CG7536 Vps50 Hsl Best1 CG9727 Pgant4 CG8389 sty lncRNA:CR43716 Tnpo-SR sky
CG7342 Dpm2 bark CG9338 psidin snoRNA:U49:66Db yps lncRNA:CR43951 peng Traf6 sni snoRNA:Psi18S-1347a CG4820 l(2)k09913 shot Pgant9 CG14636 PIG-U lncRNA:CR45568 Arl1 wmd Mec2 Naus orion CG13038
CG7694 asRNA:CR46105 Atet RpL11 CCHa1-R Nup98-96 CG11267 CG6345 Vago CG9147 fzr CG6565 Pkc98E MFS10 rdgC JMJD7 AnxB10 trio Hsc70-4 CG14968 dati Apoltp UK114 gb MED16
CG17646 CG5758 chn Spred Adsl alphaCOP lace Golgin245 CG3226 CG3104 bbg E23 Gp93 Ufd4 RpL35 Cdk12 idc CG2519 Fmo-2 CG11357 CG33332 CG14882 PH4alphaNE1 stwl CG31550
CG45065 Tsp42El Dhod CG31075 ppk29 CG7988 CG7183 subdued CG10376 Snrk CG15011 sqh Sans CG6891 wda ver lncRNA:CR44699 jagn Zcchc7 CG30349 l(2)gd1 MED27 Krn CG6333 CG31510
Jheh1 wtrw CG31262 caly Nep1 alien eIF3m CG5888 CG4829 CG4766 CG8209 CG30373 Enoph Uhg4 Pyroxd1 CG10435 out Nsun2 CG12935 CG1607 RpS30 dgt4 Msp300 CG13566 Bem46
Sptz FBgn0035416 lncRNA:CR44709 CG8441 dre4 Syx1A CG13585 bowl CG31855 RnrS rho-7 Obp99b Pak Cbp20 CG33514 Polr2F lncRNA:CR45643 asRNA:CR44512 lama CG43295 CG8892 Elp5 Sptr imd trem
CG32856 Syx16 Mettl2 senju FBgn0266452 CG1907 Coq4 Ing5 CG6454 Zaf1 CG8841 Dph2 FBgn0260441 PTPMT1 CG14079 lncRNA:CR42657 CG12877 pds5 gdl Mkk4 CG9399 CG10962 Dh31-R Usp30 rin
fl(2)d CG4860 Orct gro Fur1 CG15118 MFS15 CG34213 sds22 C3G CG32182 lncRNA:TS2 CG7849 CG7639 CG11779 LRP1 RhoGAP16F Mer Arpc4 tRNA:Tyr-GTA-1-7 Lip3 Fer2LCH CG15111 Usp20-33 CG10555
CG17977 pck Ir60e CG6330 FBgn0086080 CG42637 cher Nelf-E Rif1 FBgn0035987 lncRNA:CR45168 fray CG8036 Bap60 TTLL12 CG17260 CG10898 RpS19b CG42353 CG7685 lncRNA:flam lncRNA:CR31840 bip1 FBgn0259700 Prp39
GrlHz lncRNA:CR44810 Ttc19 Fam92 papi pll Hexo2 Gr32a RpL28 ND-MWFE CG13384

Factor: lz (lozenge)
